Organism: Homo sapiens
Source: Orphanet rare diseases and associated genes

Associated genes (1):
- CNOT1 (CCR4-NOT transcription complex subunit 1): disease-causing germline mutation(s), PMID:31006513

Disease: Pancreatic agenesis-holoprosencephaly syndrome
A rare genetic multiple congenital anomalies/dysmorphic syndrome characterized by the association of pancreatic agenesis and lobar/semilobar holoprosencephaly. Insulin-dependent diabetes mellitus and pancreatic exocrine deficiency manifest early after birth. Additional reported manifestations include intrauterine growth retardation, muscle weakness, seizures, mild intellectual disability and dysmorphic craniofacial features, and agenesis of the gallbladder.
Identifier: ORPHA:556955
Parent terms: is a Syndromic visceral malformation of the liver, biliary tract, pancreas or spleen; is a Other syndrome with a central nervous system malformation as a major feature; is a Multiple congenital anomalies/dysmorphic syndrome-intellectual disability; is a Genetic syndrome with a central nervous system malformation as a major feature; is a Genetic multiple congenital anomalies/dysmorphic syndrome-intellectual disability
